hsa-miR-941
Homo sapiens, ENCORI (starBase), predicted sites supported by Argonaute CLIP-seq

Targets (293):
AC116366.1, ACTN4, ACVR1B, ADARB1, ADGRL1, ADNP2, AFAP1, AFF3, AGO3, AGPAT3, AHSA1, AMDHD2, ANKRA2, ANKRD52, APH1A, ARFGAP1, ARFGEF3, ARHGAP32, ARHGAP35, ARID3B, ASB1, ASB13, ATOX1, ATP2A2, ATP6V1A,
BEGAIN, BICD1, BRPF1, BRPF3, BSG, BTBD7, BTN2A2, C5orf15, CASP3, CBX6, CCNL2, CDKN1C, CEBPD, CERK, CHRNA2, CHST3, CKS1B, CLCN3, CLDN4, CLEC16A, CLIC4, CLSTN1, COL1A1, COL6A2, COQ7,
CREB1, CTBP1, CTNS, CTSA, CYB561D1, DBN1, DCTN1, DDX55, DENND6A, DEPTOR, DGKQ, DHCR24, DHTKD1, DIRAS1, DNAJC5, DPYSL2, DPYSL5, DYNC1LI2, EFHD2, EFNB2, ELAVL1, EN1, ERBB3, EREG, FAM20B,
FAM219A, FBXO42, FKBP8, FOXO1, FPGS, FSCN1, FUZ, GALK1, GATAD2B, GATD1, GFPT1, GIGYF1, GIMAP1-GIMAP5, GIMAP5, GINM1, GINS4, GNPNAT1, GOT2, GPATCH11, GPX1, GRB2, GSK3A, GTF2H3, GTPBP3, GTSE1,
H1-10, H2AZ2, H2BC21, HAGHL, HAS3, HEG1, HEPACAM, HIF1AN, HIPK1, HM13, HSPA12A, IFNAR1, IGF1R, IL2RB, ILF3, INHBB, INSR, IREB2, IRS2, KCMF1, KCTD15, KDELR1, KDM6B, KEAP1, KIF1A,
KIF1B, KLC1, KLF2, KMT2C, KMT2D, KMT5C, KPNA6, LFNG, LMNB2, LRRC45, LUC7L, MAFG, MAP2K3, MAP2K7, MAPRE3, MAU2, MBD3, MDM2, MED26, MEGF9, MICAL3, MID1IP1, MIER2, MLYCD, MMP14,
MN1, MPRIP, MSC, MTDH, MTMR3, MTMR9, MX1, MXD4, NADK, NEK6, NFIX, NHERF1, NIPAL1, NOL12, NOVA2, NRIP3, NSD1, NSD2, NT5DC3, NUAK2, OAZ1, ONECUT2, OPA3, ORAI1, ORAI2,
PALLD, PDGFA, PGAM5, POLH, POLR2E, POMT2, PPFIA3, PPM1F, PPM1G, PPP1R3D, PPP1R8, PPP1R9B, PPP2R1A, PPP3R1, PPP6R3, PRDM16, PRDX2, PRKAA1, PRKACA, PTGES, PTGIS, PWWP3A, RAC1, RAD50, RAPGEF1,
RBBP9, RBM33, RCAN3, RETREG3, REXO1, RFLNB, RGL1, RNF19A, RNF26, ROCK2, RPH3AL, RPL37, RPRM, RRAS, RRP7A, SAR1A, SAV1, SBK1, SBNO2, SCRN1, SDF4, SDHC, SERBP1, SERTAD3, SFXN1,
SIN3B, SLC20A1, SLC25A23, SLC2A1, SLC2A4, SLC4A7, SLC60A2, SLC67A2, SLC7A5, SMOC1, SMURF1, SNTB2, SOCS3, SOX12, SPATA2L, SPSB1, SRGAP1, SRRM3, STEEP1, STK4, STRN4, STX16, SULT4A1, SUPT6H, SYNGR2,
SYNJ2BP, TACO1, TADA2B, TIMP2, TLE5, TMEM203, TMT1A, TNPO2, TNRC18, TNRC6B, TOMM20, TRAK2, TRAM2, TRIM11, TRPS1, TSPAN17, TSPAN31, TSR3, TTC38, TTPAL, UBE2J2, UBN1, UBN2, UPF1, VAMP3,
VPS37B, WDR26, WDR82, WNT5A, ZC3H12C, ZC3H18, ZEB1, ZNF17, ZNF207, ZNF264, ZNF3, ZNF431, ZNF621, ZNF625, ZNF689, ZNF711, ZNF740, ZNF787
